Stem cells, Gut
Homo sapiens, singleCellBase

Subtypes: Gastric stem cells
Papers: Single-Cell Genomic Characterization Reveals the Cellular Reprogramming of the Gastric Tumor Microenvironment | High-Resolution mRNA and Secretome Atlas of Human Enteroendocrine Cells | Cancer cells undergoing epigenetic transition show short-term resistance and are transformed into cells with medium-term resistance by drug treatment
Tissue: Gut

Markers, PMID 32060101 (2):
- TNFRSF19 (TNF receptor superfamily member 19)
- LGR5 (leucine rich repeat containing G protein-coupled receptor 5)

Markers, PMID 32407674 (1):
OLFM4

Markers, PMID 32661348 (2):
DHCR7-DT, TRA-1-60
